GO term: succinate-hydroxymethylglutarate CoA-transferase activity
Species: Homo sapiens
Database: Gene Ontology annotations
Description: Catalysis of the reaction: 3-hydroxy-3-methylglutarate + succinyl-CoA = (3S)-3-hydroxy-3-methylglutaryl-CoA + succinate.
Identifier: GO:0047369
Parent terms: is a CoA-transferase activity
Aspect: molecular function
Evidence codes: IBA biological aspect of ancestor; IDA direct assay; IEA electronic annotation

Genes annotated directly (1):
- SUGCT (succinyl-CoA:glutarate-CoA transferase): enables, IDA PMID:23893049; IEA; IBA
